# polyamine oxidase activity

Organism: Bos taurus
Source: Gene Ontology annotations
Aspect: molecular function
Evidence codes: IBA biological aspect of ancestor; IEA electronic annotation

Catalysis of the oxidative degradation or interconversion of polyamines.

Genes annotated directly (2):
- SMOX (spermine oxidase): enables, IBA; IEA
- PAOX (polyamine oxidase): enables, IEA; IBA

Identifier: GO:0046592
Parent terms: is a oxidoreductase activity, acting on the CH-NH group of donors, oxygen as acceptor
Child terms with annotated genes: spermine oxidase activity (1); N(1)-acetylpolyamine oxidase activity (1)
